CHLORPROTHIXENE HYDROCHLORIDE
Homo sapiens, Probes & Drugs

Targets (7):
- MEN1 (menin 1): biochemical pActivity 4.8
- GMNN (geminin DNA replication inhibitor): biochemical pActivity 4.5
- PMP22 (peripheral myelin protein 22): biochemical pActivity 4.42
- MTOR (mechanistic target of rapamycin kinase): cellular pActivity 4.83
- LMNA (lamin A/C): biochemical pActivity 4.6
- KMT2A (lysine methyltransferase 2A): biochemical pActivity 4.8
- NFO: biochemical pActivity 4.65
